methylmalonyl-CoA mutase activity
Rattus norvegicus, Gene Ontology annotations

Catalysis of the reaction: (R)-methylmalonyl-CoA = succinyl-CoA.

Identifier: GO:0004494
Parent terms: is a intramolecular transferase activity
Aspect: molecular function
Evidence codes: IBA biological aspect of ancestor; IEA electronic annotation; ISO sequence orthology

Genes annotated directly (1):
- Mmut (methylmalonyl-CoA mutase): enables, IEA; IBA; ISO
